Organism: Mus musculus
Source: Alliance of Genome Resources disease annotations
Evidence codes: IEA electronic annotation; TAS traceable author statement

Associated genes (9):
- Adcy9 (adenylate cyclase 9): implicated via orthology, IEA based on ADCY9 (Hsa)
- Bdnf (brain derived neurotrophic factor): marker via orthology, IEA based on BDNF (Hsa)
- Avpr1b (arginine vasopressin receptor 1B): implicated via orthology, IEA based on AVPR1B (Hsa)
- Nr3c1 (nuclear receptor subfamily 3, group C, member 1): implicated via orthology, IEA based on nr3c1 (Dre)
- Sat1 (spermidine/spermine N1-acetyl transferase 1): implicated via orthology, IEA based on SAT1 (Hsa)
- Rara (retinoic acid receptor, alpha): marker via orthology, IEA based on RARA (Hsa)
- C3 (complement component 3): marker via orthology, IEA based on C3 (Hsa)
- Polg (polymerase (DNA directed), gamma): implicated, TAS (Tg(Camk2a-Polg*D181A)BTkato) PMID:16619054
- Hcn1 (hyperpolarization activated cyclic nucleotide gated potassium channel 1): implicated via orthology, IEA based on Hcn1 (Rno)

Further genes annotated to more specific terms (240):
Abat Adcy2 Adcy3 Adcy7 Adipoq Adra2a Akt1 Alg9 Ank3 Apoa1 Apoa4 Arrb1 Atosb Atp1a3 Atp5pd Bax Bcl2l1 Becn1 Bmal1 Brd1 Brsk1 Brsk2 Ca1 Cadm1 Calhm2
Calm2 Camk2a Cat Ccl12 Ccl2 Cdc42 Cdk5 Cdk5r1 Chat Chrm2 Chrna3 Chrnb3 Chrnb4 Clock Cntnap2 Comt Cplx1 Cplx2 Cplx3 Cplx4 Creb1 Crh Crhbp Crhr1 Crhr2
Crp Crtc1 Cs Csl Ctnnd2 Cyp1a2 Cyp2b10 Cyp2d10 Cyp2d11 Cyp2d12 Cyp2d22 Cyp2d26 Cyp2d34 Cyp2d40 Cyp2d9 Cyp2e1 Cyp3a11 Cyp3a16 Cyp3a41a Cyp3a41b Cyp3a44 Dbh Dcc Ddc Dgka
Disc1 Drd1 Drd2 Drd5 Dusp1 Eif4b Erbb4 Esr2 Etv1 Etv4 Etv5 Fadd Fkbp5 Fos Fosb Foxp2 Gabra3 Gabra5 Gabrb1 Gabrd Gad1 Gad2 Galnt10 Galntl6 Gata1
Gata2 Gch1 Gdnf Gnb3 Gpm6a Gpm6b Gpx1 Gpx3 Gria1 Gria2 Gria3 Gria4 Grik2 Grik3 Grin2a Grin2b Grn Gsk3b H2-Ea Hap1 Hdac5 Hipk1 Hipk2 Hipk3 Hipk4
Hspa1a Hspa1l Htr1a Htr1b Htr2a Htr2c Htr3b Igf1 Igsf9 Igsf9b Il10 Il1b Il1rn Il3 Il5 Il6 Il6ra Impa2 Jun Kat6b Kmo L1cam Lbp Lhx2 Lhx6
Lhx8 Lhx9 Mapk1 Marcks Mbl2 Mc1r Mc4r Med12 Mfn2 Morc1 mt-Nd1 Ncam1 Ndufb7 Ndufs7 Nefl Neo1 Ngf Ngfr Nos1 Nos1ap Nppc Npy Npy1r Npy2r Nqo1
Nrg1 Ntrk2 Nts Oprk1 Oprm1 Oxtr Panx1 Pawr Pde4a Pde4b Pde4c Pde4d Pdpk1 Pdyn Per3 Pla2g2a Plp1 Ppp1r1b Prep Prl Psme1 Pten Ptgs1 Ptgs2 Rap1gap
Raph1 Rbfox1 Rbfox2 Rbfox3 Reln Ren1 Ren2 Rgs6 Rgs7 Rnf103 S100a10 S100b Serpine1 Slc18a1 Slc35d1 Slc35d2 Slc5a7 Slc6a2 Slc6a4 Snca Sncg Srsf3 Sstr5 Stk33 Syn1
Syne1 Tbx2 Tbx3 Tent5a Th Tlr7 Tnfrsf11b Tph1 Tph2 Trem1 Ttk Uqcrb Vwf Xbp1 Xirp2

Disease: mood disorder
A cognitive disorder that involves a disturbance in mood as the predominant underlying feature.
Identifier: DOID:3324
Synonyms: affective disorder; affective disorders; episodic mood disorder; mood disorders
Parent terms: is a cognitive disorder
Child terms with annotated genes: depressive disorder (196); bipolar disorder (65)
